ceramide biosynthetic process
Candidozyma auris, Gene Ontology annotations

The chemical reactions and pathways resulting in the formation of ceramides, any N-acylated sphingoid.

Identifier: GO:0046513
Synonyms: ceramide anabolism; ceramide biosynthesis; ceramide formation; ceramide synthesis
Parent terms: is a ceramide metabolic process; is a sphingolipid biosynthetic process
Aspect: biological process
Evidence codes: IEA electronic annotation

Genes annotated directly (1):
- B9J08_002101: acts upstream of or within, IEA
